Organism: Canis lupus familiaris
Source: Gene Ontology annotations
Aspect: cellular component
Evidence codes: IEA electronic annotation

Genes annotated directly (2):
- POMT1 (protein O-mannosyltransferase 1): part of, IEA
- POMT2 (protein O-mannosyltransferase 2): part of, IEA

GO term: dolichyl-phosphate-mannose-protein mannosyltransferase complex
A complex that possesses dolichyl-phosphate-mannose-protein mannosyltransferase activity; usually includes members of the PMT1 and PMT2 protein subfamilies.
Identifier: GO:0031502
Synonyms: protein O-mannosyltransferase complex
Parent terms: is a mannosyltransferase complex; is a membrane protein complex; is a endoplasmic reticulum protein-containing complex; part of endoplasmic reticulum membrane
